CTC-487M23.5
Homo sapiens, miEAA, NPInter mature

microRNAs (4):
- hsa-miR-34a-3p
- hsa-miR-34c-5p
- hsa-miR-449a
- hsa-miR-449b-3p
